heparin proteoglycan metabolic process
Rattus norvegicus, Gene Ontology annotations

The chemical reactions and pathways involving heparin proteoglycans, which consist of a core protein linked to a heparin glycosaminoglycan. The heparin chain is composed of the repeating disaccharide unit beta-(1,4)-N-acetyl-D-glucosamine-alpha-(1,4)-hexuronic acid, the former being either sulfated or deacetylated on its amino group as well as sulfated on one of its hydroxyl groups, and the latter being e a mixture of sulfated and nonsulfated D-glucuronic and L-iduronic acids. Heparin is similar to heparan sulfate but it contains more N-sulfate and O-sulfate groups. Heparin proteoglycans are stored selectively in the secretory granules of mammalian mast cells.

Identifier: GO:0030202
Synonyms: heparin metabolism
Parent terms: is a proteoglycan metabolic process
Child terms with annotated genes: heparin proteoglycan biosynthetic process (10); heparin proteoglycan catabolic process (1)
Aspect: biological process
Evidence codes: IBA biological aspect of ancestor; ISO sequence orthology

Genes annotated directly (2):
- Hpse (heparanase): involved in, ISO
- Naglu (N-acetyl-alpha-glucosaminidase): acts upstream of or within, ISO | involved in, IBA

Genes annotated directly: acts upstream of or within, ISO (4):
Ext1 Hs2st1 Hs3st3a1 Hs3st3b1

Further genes annotated to more specific terms (10):
- Angpt1 (angiopoietin 1)
- Ext2 (exostosin glycosyltransferase 2)
- Glce (glucuronic acid epimerase)
- Idua (alpha-L-iduronidase)
- Ndst1 (N-deacetylase and N-sulfotransferase 1)
- Ndst2 (N-deacetylase and N-sulfotransferase 2)
- Ndst3 (N-deacetylase and N-sulfotransferase 3)
- Ndst4 (N-deacetylase and N-sulfotransferase 4)
- Slc10a7 (solute carrier family 10, member 7)
- Xylt2 (xylosyltransferase 2)
